TMEM101 (Homo sapiens): relations recorded in curated interaction databases

TMEM101 interacts with ATP5IF1 (BioGRID) [PMID 33961781]; BCL2L1 (BioGRID) [PMID 33961781]; BNIP3 (IntAct/BioGRID) [PMID 32296183]; C4orf3 (IntAct/BioGRID) [PMID 32296183]; CANX (BioGRID) [PMID 35271311]; CCR4 (IntAct/BioGRID) [PMID 28298427]; DRD2 (IntAct/BioGRID) [PMID 28298427]; ELAVL1 (BioGRID) [PMID 19322201]; GIMAP1 (IntAct/BioGRID) [PMID 32296183]; GOLPH3 (BioGRID) [PMID 33961781]; GPR182 (IntAct/BioGRID) [PMID 28298427]; HNF4A (BIND) [PMID 14988562]; MAP4K1 (IntAct/BioGRID) [PMID 21988832]; NDUFA3 (IntAct/BioGRID) [PMID 32296183]; NEDD4L (BioGRID) [PMID 33961781]; NINJ2 (IntAct/BioGRID) [PMID 32296183]; NPSR1 (IntAct/BioGRID) [PMID 28298427]; PDZK1IP1 (IntAct/BioGRID) [PMID 32296183]; PKMYT1 (IntAct/BioGRID) [PMID 32296183]; PLPBP (BioGRID) [PMID 33961781]; STRIT1 (IntAct) [PMID 32296183]; STX10 (IntAct/BioGRID) [PMID 32296183]; SYNJ2BP (IntAct/BioGRID) [PMID 32296183]; TMEM243 (IntAct/BioGRID) [PMID 32296183]; TMEM65 (IntAct/BioGRID) [PMID 32296183].
TMEM101 interacts with TMIE (BioGRID) [PMID 32296183]; TRIM25 (BioGRID) [PMID 29117863]; VAMP1 (IntAct/BioGRID) [PMID 32296183]; VAMP2 (IntAct/BioGRID) [PMID 32296183]; VAPB (IntAct/BioGRID) [PMID 32296183].